microRNA set: Celf6
Species: Mus musculus
Database: miEAA, miRTarBase mature

microRNAs (2):
- mmu-miR-190a-5p
- mmu-miR-9-5p
